RNA polymerase core enzyme binding
Candida dubliniensis CD36, Gene Ontology annotations

Binding to an RNA polymerase core enzyme, containing a specific subunit composition defined as the core enzyme.

Identifier: GO:0043175
Parent terms: is a RNA polymerase binding
Child terms with annotated genes: RNA polymerase II complex binding (5)
Aspect: molecular function
Evidence codes: IEA electronic annotation

Genes annotated directly (1):
- CD36_60610 (RNA polymerase II subunit B1 CTD phosphatase): enables, IEA

Further genes annotated to more specific terms (5):
- CD36_51490 (Nrd1 complex RNA-binding subunit)
- CD36_35520 (uncharacterized protein)
- CGT1 (mRNA guanylyltransferase)
- CD36_20330 (uncharacterized protein)
- TAF145 (Taf145p)
